Heliofungia actiniformis: curated Gene Ontology annotations
Source: UniProt-GOA
Evidence codes: EXP inferred from experiment

extracellular region (cellular component, GO:0005576)
- P0DUS1 (Peptide Hact-1): located in, EXP PMID:33166137

nematocyst (cellular component, GO:0042151)
- C0HM25 (Peptide Hact-3): located in, EXP PMID:35829679
- C0HM69 (Peptide Hact-2): located in, EXP PMID:35829679
- C0HM26 (Peptide Hact-4): located in, EXP PMID:35829679
- C0HM70 (Peptide Hact-SCRiP1): located in, EXP PMID:35829679
